# homocarnosine synthase activity

Organism: Gallus gallus
Source: Gene Ontology annotations
Aspect: molecular function
Evidence codes: IBA biological aspect of ancestor; IDA direct assay; IEA electronic annotation

Catalysis of the reaction: gamma-aminobutyric acid + L-histidine + ATP = H+ + homocarnosine + ADP + hydrogenphosphate.

Genes annotated directly (1):
- CARNS1 (carnosine synthase 1): enables, IDA PMID:20097752; IBA; IEA

Identifier: GO:0102102
Parent terms: is a acid-amino acid ligase activity
